Organism: Mus musculus
Source: miEAA, NPInter mature

microRNAs (12):
mmu-miR-181a-5p, mmu-miR-181b-5p, mmu-miR-181c-5p, mmu-miR-181d-5p, mmu-miR-1948-3p, mmu-miR-200c-3p, mmu-miR-26b-3p, mmu-miR-3099-3p, mmu-miR-499-5p, mmu-miR-543-3p, mmu-miR-669g, mmu-miR-693-3p

microRNA set: Fbxl3
